Organism: Homo sapiens
Source: miEAA, MNDR precursor

microRNAs (1):
hsa-mir-128-1

microRNA set: Leukemia t-cell
